Structure: larval peptidergic neuron
Species: Drosophila melanogaster
Database: Alliance of Genome Resources curated wild-type expression
Description: Any peptidergic neuron of the larva.
Identifier: FBbt:00058212
Parent terms: is a larval neuron; is a peptidergic neuron
Child terms with annotated genes: larval MP1 neuron (44); larval Dh44 neuron of ventral nerve cord (1); larval SIFamide cell of pars intercerebralis (1); embryonic/larval Ilp7 neuron (6); larval myoinhibitory peptide neuron (7); larval Capability neuron (8); larval iag neuron (1); larval ring gland projection neuron (51); larval corazonin neuron (4); larval Va neurosecretory neuron (6); larval Pdf neuron (7); larval Tachykinin neuron of the central nervous system (2); larval Leucokinin neuron of the central nervous system (20); larval GPA2/GPB5 neuron of the ventral nerve cord (2); larval Hugin neuron (5); larval CCAP neuron (7)

Genes expressed here (1):
- Dsk (Drosulfakinin): (wandering third instar larval stage, in situ reporter) PMID:19319573

Further genes annotated to more specific terms (121):
- wor (worniu)
- tim (timeless)
- Ilp3 (Insulin-like peptide 3)
- CCHa2-R (CCHamide-2 receptor)
- ringer (ringmaker)
- per (period)
- ctrip (circadian trip)
- Capa (Capability)
- sNPF-R (short neuropeptide F receptor)
- goe (gone early)
- Vsx1 (Visual system homeobox 1)
- Tk (Tachykinin)
- Pdf (Pigment-dispersing factor)
- Idua (alpha-L-iduronidase)
- l(2)Mai179
- elav (embryonic lethal abnormal vision)
- Hey (Hairy/E(spl)-related with YRPW motif)
- gce (germ cell-expressed bHLH-PAS)
- Eip75B (Ecdysone-induced protein 75B)
- l(2)02321 (lethal (2) 02321)
- Lkr (Leucokinin receptor)
- l(1)sc (lethal of scute)
- hkb (huckebein)
- CCAP (Crustacean cardioactive peptide)
- E2f1 (E2F transcription factor 1)
- Abd-B (Abdominal B)
- nmo (nemo)
- unpg (unplugged)
- Ubx (Ultrabithorax)
- sli (slit)
- Pburs (Partner of Bursicon)
- Kdm2 (Lysine demethylase 2)
- zfh2 (Zn finger homeodomain 2)
- robo1 (roundabout 1)
- amon (amontillado)
- Ms (Myosuppressin)
- nub (nubbin)
- ap (apterous)
- CenB1A (Centaurin beta 1A)
- Gpb5 (Glycoprotein hormone beta 5)
- CCHa1-R (CCHamide-1 receptor)
- kn (knot)
- ATP7 (ATP7)
- cno (canoe)
- SIFa (SIFamide)
- HGTX (HGTX)
- spdo (sanpodo)
- futsch (futsch)
- Lk6 (Lk6 kinase)
- Ilp1 (Insulin-like peptide 1)
- run (runt)
- Clk (Clock)
- Ilp7 (Insulin-like peptide 7)
- Ilp2 (Insulin-like peptide 2)
- bero (belly roll)
- tap (target of Poxn)
- hth (homothorax)
- pita (pita)
- Mob2 (Mob2)
- pdm2 (POU domain protein 2)
- cry (cryptochrome)
- RapGAP1 (Rap GTPase activating protein 1)
- fkh (fork head)
- Lk (Leucokinin)
- Eh (Eclosion hormone)
- eg (eagle)
- sNPF (short neuropeptide F precursor)
- gsb-n (gooseberry-neuro)
- lola (longitudinals lacking)
- cas (castor)
- CycE (Cyclin E)
- Mad (Mothers against dpp)
- lncRNA:CR43857 (long non-coding RNA:CR43857)
- sqz (squeeze)
- Mip (Myoinhibiting peptide precursor)
- nerfin-1 (nervous fingers 1)
- 5-HT1A (5-hydroxytryptamine (serotonin) receptor 1A)
- dimm (dimmed)
- en (engrailed)
- Ptth (Prothoracicotropic hormone)
- Lgr3 (Leucine-rich repeat-containing G protein-coupled receptor 3)
- ftz (fushi tarazu)
- Gpa2 (Glycoprotein hormone alpha 2)
- Nak (Numb-associated kinase)
- FMRFa (FMRFamide)
- Dh44 (Diuretic hormone 44)
- Burs (Bursicon)
- Traf4 (TNF-receptor-associated factor 4)
- ac (achaete)
- Crz (Corazonin)
- nab (nab)
- Sulf1 (Sulfated)
- CG5854 (uncharacterized protein)
- tll (tailless)
- dve (defective proventriculus)
- ref(2)P (refractory to sigma P)
- ChAT (Choline acetyltransferase)
- dac (dachshund)
- Met (Methoprene-tolerant)
- Fas2 (Fasciclin 2)
- Tbh (Tyramine beta hydroxylase)
- Hug (Hugin)
- ITP (Ion transport peptide)
- pros (prospero)
- Ilp5 (Insulin-like peptide 5)
- nemy (no extended memory)
- NetB (Netrin-B)
- abd-A (abdominal A)
- zfh1 (Zn finger homeodomain 1)
- mrt (martik)
- gsb (gooseberry)
- kuk (kugelkern)
- odd (odd skipped)
- spri (sprint)
- AstA-R1 (Allatostatin A receptor 1)
- Mi-2 (Mi-2)
- cyc (cycle)
- Nplp1 (Neuropeptide-like precursor 1)
- NLaz (Neural Lazarillo)
- hb (hunchback)
- oc (ocelliless)
